Organism: Mus musculus
Source: Rat Genome Database disease ontology annotations
Evidence codes: IAGP association of genotype and phenotype; ISO sequence orthology

Genes annotated directly (22):
- Chd7 (chromodomain helicase DNA binding protein 7): ISO from ClinVar PMID:16763960
- Rbfox2 (RNA binding protein, fox-1 homolog (C. elegans) 2): ISO PMID:27485310
- Sap130 (Sin3A associated protein 130): IAGP from MouseDO; ISO from CTD PMID:28530678
- Spop (speckle-type BTB/POZ protein): ISO from ClinVar PMID:25741868
- Haao (3-hydroxyanthranilate 3,4-dioxygenase): ISO from ClinVar PMID:25741868
- Notch1 (notch 1): ISO from ClinVar PMID:15472075
- Nkx2-5 (NK2 homeobox 5): IAGP from MouseDO; ISO from CTD
- Gja1 (gap junction protein, alpha 1): ISO PMID:11470490
- Arid1a (AT-rich interaction domain 1A): ISO from ClinVar PMID:23097632
- Myh7 (myosin, heavy polypeptide 7, cardiac muscle, beta): ISO PMID:27789736
- Hand1 (heart and neural crest derivatives expressed 1): ISO from ClinVar PMID:17576681
- Kynu (kynureninase): ISO from ClinVar PMID:25741868
- Tbx4 (T-box 4): ISO from ClinVar PMID:25741868
- Capn2 (calpain 2): ISO from CTD PMID:37663545
- Pcdha8 (protocadherin alpha 8): ISO from CTD PMID:28530678
- Tsc2 (TSC complex subunit 2): ISO from ClinVar PMID:25741868
- Foxp1 (forkhead box P1): ISO PMID:18344372
- Myh6 (myosin, heavy polypeptide 6, cardiac muscle, alpha): ISO from ClinVar PMID:21378987
- Tbx1 (T-box 1): ISO from ClinVar PMID:28492532
- Dnah5 (dynein, axonemal, heavy chain 5): ISO from ClinVar PMID:11788826
- Kmt2d (lysine (K)-specific methyltransferase 2D): ISO from ClinVar PMID:25741868
- Pcdha12 (protocadherin alpha 12): ISO from CTD PMID:28530678

Genes annotated directly: ISO from ClinVar (5):
- Cacna1c (calcium channel, voltage-dependent, L type, alpha 1C subunit)
- Cfap53 (cilia and flagella associated protein 53)
- Etv2 (ets variant 2)
- Myrf (myelin regulatory factor)
- Tbx20 (T-box 20)

Disease: hypoplastic left heart syndrome
A congenital heart disease characterized by abnormal development of the left-sided structures of the heart.
Identifier: DOID:9955
Synonyms: HLHS; left heart hypoplasia syndrome
Parent terms: is a congenital heart disease; is a syndrome
Child terms with annotated genes: Hypoplastic Left Heart Syndrome 2 (1); Hypoplastic Left Heart Syndrome 1 (1)
